# Erythroid-like And Erythroid Precursor Cells

Organism: Homo sapiens
Source: Enrichr library PanglaoDB Augmented 2021
Set type: marker genes of a cell type
Resource: https://panglaodb.se/

Genes (153):
ACRBP, ADGRE3, ADGRG3, AHSG, AHSP, ALAD, ALAS2, APOA1, AQP1, ARG1, ASNS, BIN2, BPGM, BTK, C11orf21, C19orf38, CA1, CCNA2, CD244, CD300A, CD300LF, CD36, CD44, CD47, CD55,
CEACAM1, CEACAM3, CEACAM4, CFP, CLC, CLEC12A, CLEC1B, COX6B2, CR1, CR1L, CSF2RB, CSF3R, CXCR1, CXCR2, CXCR2P1, DCAF12, DEFA1, DEFA1B, DEFA3, DEFA4, DOK2, DPEP2, EDRF1, EPB41, EPB41L2,
EPB42, EPOR, ERMAP, FBXO7, FCER1A, FCGR3B, FCN1, FECH, FOSB, FPR1, FPR2, GAB3, GAPT, GATA1, GFI1B, GMFG, GP9, GRAP2, GYPA, GYPB, GYPC, HBA1, HBA2, HBB, HBD,
HBG1, HBG2, HBM, HEMGN, HEXA, HMBS, HTATSF1, ICAM3, IFIT1B, IL18RAP, ITGA4, KCNN4, KEL, KIT, KLF1, KLRF1, LGALS12, LILRA1, LILRA2, LOX, LY6G6F, LYL1, MCEMP1, MNDA, MPP1,
MS4A3, MYL4, MYO1F, NCF4, NCOA4, NFE2, NKG7, NR1I3, OR2W3, P2RX1, PADI4, PAN3, PF4, PFAS, PKLR, PNPO, PPBP, PROK2, RASGRP4, RBM38, RETN, RGS18, RHAG, RHD, RNASE2,
RSAD2, S100A12, S100A8, S100A9, SIGLEC5, SLC25A37, SLC25A39, SLC4A1, SLFN14, SNCA, SPTA1, TAL1, THBS1, THRB, TMCC2, TREML1, TREML2, TRIM10, TSPAN32, TSPAN33, TSPO2, TUBB1, UBB, UCP2, UROD,
UROS, VAMP5, VNN2
